Organism: Mus musculus
Source: Gene Ontology annotations
Aspect: biological process
Evidence codes: IBA biological aspect of ancestor; IDA direct assay; IEA electronic annotation; ISO sequence orthology

Genes annotated directly (2):
- Eprs1 (glutamyl-prolyl-tRNA synthetase 1): involved in, IDA PMID:12060739; IEA; IBA; ISO
- Pars2: involved in, IEA; IBA

GO term: prolyl-tRNA aminoacylation
The process of coupling proline to prolyl-tRNA, catalyzed by prolyl-tRNA synthetase. The prolyl-tRNA synthetase is a class-II synthetase. The activated amino acid is transferred to the 3'-OH group of a methionine-accetping tRNA.
Identifier: GO:0006433
Parent terms: is a tRNA aminoacylation for protein translation
